GAD Gene-Disease Associations
Organism: Homo sapiens
Source: Harmonizome
Gene-disease associations curated from genetic association studies

IL10, TNF (leukemia, lymphocytic, acute, l1; precursor cell lymphoblastic leukemia-lymphoma; recurrence; disease cluster belonging to disease group cancer (Genetic Association Database))
HFE (coronary disease; coronary heart disease; hemochromatosis; inflammation; disease cluster belonging to disease group cardiovascular (Genetic Association Database))
EIF2B5 (diseases; hereditary central nervous system demyelinating diseases; leukoencephalopathies; disease cluster belonging to disease group unknown (Genetic Association Database))
IL10 (adult respiratory distress syndrome; multiple organ failure; respiratory distress syndrome, adult; wounds and injuries; disease cluster belonging to disease group unknown (Genetic Association Database))
IGF1 (primary biliary cirrhosis]; A liver cirrhosis characterized by chronic and slow progressive destruction of intrahepatic bile ducts. (Human Disease Ontology, DOID_12236))
LPL (stroke, myocardial infarction; disease cluster belonging to disease group cardiovascular (Genetic Association Database))
TLR4 (hypersensitivity, immediate; rhinitis, allergic, seasonal; disease cluster belonging to disease group immune (Genetic Association Database))
ACE (anoxia; asphyxia; brain ischemia; disease models, animal; stroke; disease cluster belonging to disease group unknown (Genetic Association Database))
KIR2DS5 (disease; endometriosis; rheumatoid spondylitis; spondylitis, ankylosing; disease cluster belonging to disease group unknown (Genetic Association Database))
F2, F5 (activated protein c resistance; chronic ulcerative colitis; colitis, ulcerative; crohn disease; crohn's disease; hyperhomocysteinemia; inflammatory bowel disease, nos; inflammatory bowel diseases; disease cluster belonging to disease group cardiovascular (Genetic Association Database))
F12, HRG, KNG1 (blood coagulation disorders, inherited; thrombosis; disease cluster belonging to disease group hematological (Genetic Association Database))
GJB2, MYO7A (hearing disorders)
FCRL3, HLA-DRB1, PTPN22 (autoimmune diseases; diabetes mellitus, type 1; disease cluster belonging to disease group immune (Genetic Association Database))
NR3C1 (increased body fatness; disease cluster belonging to disease group metabolic (Genetic Association Database))
MTHFR (abnormalities, drug-induced; epilepsy; prenatal exposure delayed effects; disease cluster belonging to disease group developmental (Genetic Association Database))
ACE, AGT (diabetes, type 2; polymetabolic syndrome; disease cluster belonging to disease group metabolic (Genetic Association Database))
NRAS (blast crisis; blast phase; leukemia, myeloid, acute; disease cluster belonging to disease group cancer (Genetic Association Database))
JAK1, JAK3 (acute t cell leukemia; leukemia-lymphoma, adult t-cell; disease cluster belonging to disease group cancer (Genetic Association Database))
F2 (abortion, spontaneous; abruptio placentae; fetal death; fetal growth retardation; intrauterine growth retardation; placenta abruptio; disease cluster belonging to disease group reproduction (Genetic Association Database))
UCP3 (dietary intake and body composition; disease cluster belonging to disease group metabolic (Genetic Association Database))
LIPC (lower levels of hepatic lipase activity buoyant ldl and higher hdl2 cholesterol; disease cluster belonging to disease group other (Genetic Association Database))
IL10 (carcinoma, hepatocellular; hepatitis b; lcc - liver cell carcinoma; disease cluster belonging to disease group cancer (Genetic Association Database))
GHR, VDR (dwarfism, pituitary; pituitary dwarfism; turner syndrome; xo syndrome; disease cluster belonging to disease group developmental (Genetic Association Database))
CCL5 (cardiovascular disease; kidney failure, chronic; disease cluster belonging to disease group cardiovascular (Genetic Association Database))
PECAM1 (atherosclerosis, coronary; myocardial dysfunction, non-ischaemic; disease cluster belonging to disease group cardiovascular (Genetic Association Database))
NOD2 (arthritis, rheumatoid; crohn disease; crohn's disease; rheumatoid arthritis; disease cluster belonging to disease group immune (Genetic Association Database))
HFE (chronic renal failure; hemochromatosis; kidney failure, chronic; disease cluster belonging to disease group unknown (Genetic Association Database))
HLA-DQB1 (increased cutaneous melanoma risk; disease cluster belonging to disease group cancer (Genetic Association Database))
HLA-G, NOS3, TNFRSF1A (abortion, habitual; abortion, spontaneous; disease cluster belonging to disease group reproduction (Genetic Association Database))
PSMB8, PSMB9 (alzheimers disease; juvenile arthritis; disease cluster belonging to disease group neurological (Genetic Association Database))
